Organism: Mus musculus
Source: miEAA, miRPathDB GO Biological process mature

microRNAs (3):
mmu-miR-1a-3p, mmu-miR-222-3p, mmu-miR-206-3p

microRNA set: positive regulation of centrosome duplication
